Organism: Homo sapiens
Source: Gene Ontology annotations
Aspect: biological process
Evidence codes: IDA direct assay

Genes annotated directly (2):
- BANF1 (barrier to autointegration nuclear assembly factor 1): involved in, IDA PMID:31796734
- XRCC1 (X-ray repair cross complementing 1): involved in, IDA PMID:34102106; IDA PMID:34811483

GO term: negative regulation of protein ADP-ribosylation
Any process that decreases the frequency, rate or extent of protein ADP-ribosylation. Protein ADP-ribosylation is the transfer, from NAD, of ADP-ribose to protein amino acids.
Identifier: GO:0010836
Synonyms: negative regulation of protein amino acid ADP-ribosylation
Parent terms: is a regulation of protein ADP-ribosylation; is a negative regulation of catalytic activity
